larval central nervous system (part 1 of 2)
Drosophila melanogaster, Alliance of Genome Resources curated wild-type expression

Central nervous system of the embryo/larva.

Identifier: FBbt:00001919
Synonyms: embryonic/larval central nervous system; embryonic/larval CNS
Parent terms: is a central nervous system; part of larval nervous system
Child terms with annotated genes: larval ventral nerve cord (1655); larval anterior commissure (13); larval posterior commissure (13); larval neuromere (357); larval DN period neuron (8); larval brain (734); embryonic/larval stomatogastric nervous system (18); larval neuroblast (57); embryonic/larval CNS subperineurial glial cell (39); larval Ms cell of pars intercerebralis (3); cell body rind of larval central nervous system (40); larval subesophageal zone (68); larval sensory compartment (41); larval interneuron (114); larval neuropil glial sheath (109); embryonic/larval CNS perineurial glial cell (13); larval anterior large descending DN Tachykinin neuron (1); larval subesophageal Leucokinin neuron (2); larval dopaminergic SM1 neuron (2); larval VNC-innervating Hugin neuron (2); larval prothoracic CCAP neuron (1); larval mesothoracic CCAP neuron (2)
Further genes annotated only to more specific terms: 1654

Genes expressed here (522):
- C1GalTA: (embryonic stage 16, immunohistochemistry) PMID:18824562; (embryonic stage 14, immunohistochemistry) PMID:18824562; 4 more
- CRMP (Collapsin Response Mediator Protein): (third instar larval stage, in situ reporter) PMID:22649077
- dimm: (third instar larval stage, in situ reporter) PMID:12642483; (embryonic stage 17, immunohistochemistry) PMID:18365028; 8 more
- Rnf11: (embryonic stage 16, RNA in situ) PMID:21885285; (embryonic stage 17, RNA in situ) PMID:21885285
- ImpE1: (third instar - uncleared gut stage, northern) PMID:9647692
- PPP1R15: (embryonic stage 15, RNA in situ) PMID:23418347; (embryonic stage 14, RNA in situ) PMID:23418347; 3 more
- AGO1: (wandering third instar larval stage, in situ reporter)
- cpo: (wandering third instar larval stage, in situ reporter)
- IntS11: (third instar larval stage, in situ reporter) PMID:37054711
- RhoGAP100F: (embryonic stage 17, RNA in situ) PMID:20176924
- Gmap: (larval stage, immunohistochemistry) PMID:16904228
- kn: (third instar larval stage, in situ reporter) PMID:28017372
- cas: (embryonic stage 16, in situ reporter) PMID:11335107; (embryonic stage 17, immunohistochemistry) PMID:11335107; 3 more
- Ptp4E: (embryonic stage 14, RNA in situ) PMID:18237413
- mthl10: (larval stage, RT-PCR) PMID:29229844; (third instar larval stage, RNA in situ) PMID:22711569
- Saf-B: (embryonic stage 17, RNA in situ) PMID:20422039; (larval stage, RNA in situ) PMID:20422039; 2 more
- Sumo: (embryonic stage 15, RNA in situ) PMID:10629064; (embryonic stage 15, RNA in situ) PMID:18755298
- link: (embryonic stage 12, RNA in situ) PMID:22537497; (embryonic stage 11, RNA in situ) PMID:22537497
- dsx: (larval stage, RT-PCR) PMID:12745633; (late third instar larval stage, immunohistochemistry) PMID:12745633
- Scr: (larval stage, RNA in situ) PMID:2450726
- miple1: (third instar larval stage, RNA in situ) PMID:25380037
- Vav: (embryonic stage 11, RNA in situ) PMID:20147552
- salr: (larval stage, immunohistochemistry) PMID:24173589
- lola (longitudinals lacking): (embryonic stage 17, RNA in situ) PMID:12897787; (embryonic stage 16, RNA in situ) PMID:11988018; 2 more
- Uba2: (embryonic stage 15, RNA in situ) PMID:18755298
- wit: (third instar larval stage, western) PMID:22467519
- nmo: (wandering third instar larval stage, in situ reporter)
- Rif1: (larval stage, western) PMID:26022086
- NT1: (embryonic stage 17, RNA in situ) PMID:19018662
- CG17197: (embryonic stage, RNA in situ) PMID:18719403
- spri: (wandering third instar larval stage, in situ reporter)
- Map60: (wandering third instar larval stage, in situ reporter)
- woc: (embryonic stage 16, RNA in situ) PMID:10993670; (embryonic stage 12, RNA in situ) PMID:10993670; 5 more
- pnt: (wandering third instar larval stage, in situ reporter)
- CG10939: (wandering third instar larval stage, in situ reporter)
- Phm (Peptidylglycine-alpha-hydroxylating monooxygenase): (third instar larval stage, immunohistochemistry) PMID:12642483; (embryonic stage 16, RNA in situ) PMID:21885285; 4 more
- Wdr82: (embryonic stage 16, RNA in situ) PMID:21885285; (embryonic stage 17, RNA in situ) PMID:21885285
- crp (cropped): (embryonic stage 8, RNA in situ) PMID:25888431; (embryonic stage 9, RNA in situ) PMID:25888431; 11 more
- CG7991: (wandering third instar larval stage, in situ reporter)
- Nmdar2: (embryonic stage 16, RNA in situ) PMID:11032867
- SIFa: (wandering third instar larval stage, mass spec) PMID:15706625
- Oli: (embryonic stage 11, RNA in situ) PMID:18795949; (embryonic stage 13, RNA in situ) PMID:18795949; 6 more
- CG10479: (wandering third instar larval stage, in situ reporter)
- Lgr4: (wandering third instar larval stage, RT-PCR) PMID:25064813
- Octbeta3R: (third instar larval stage, in situ reporter) PMID:25743690
- Ras64B: (larval stage, in situ reporter) PMID:8404533
- Tom7: (wandering third instar larval stage, in situ reporter)
- cype: (embryonic stage 17, in situ reporter) PMID:11514451
- eg: (first instar larval stage, in situ reporter) PMID:28306125
- Snmp1: (third instar - cleared gut stage, RNA in situ) PMID:21948708
- seq: (embryonic stage 12, immunohistochemistry) PMID:21693579; (embryonic stage 13, immunohistochemistry) PMID:21693579; 3 more
- PIG-M: (wandering third instar larval stage, in situ reporter)
- Cam: (embryonic stage 17, RNA in situ) PMID:1280154; (embryonic stage 16, RNA in situ) PMID:1280154
- alpha-Est10: (wandering third instar larval stage, in situ reporter)
- hang: (third instar larval stage, in situ reporter) PMID:12324946
- Eip93F: (prepupal stage P4(ii), northern) PMID:7556910
- Eaat2: (third instar larval stage, in situ reporter) PMID:21484805; (third instar larval stage, northern) PMID:9989583
- uzip (unzipped): (embryonic stage 14, RNA in situ) PMID:19863267
- CG17287: (embryonic stage, RNA in situ) PMID:18719403
- hid: (wandering third instar larval stage, in situ reporter)
- jeb (jelly belly): (larval stage, immunohistochemistry) PMID:26555050
- lncRNA:CR43857: (wandering third instar larval stage, in situ reporter)
- SoxN: (embryonic stage 9, RNA in situ) PMID:10781960; (embryonic stage 8, RNA in situ) PMID:10781960
- Oct-TyrR: (third instar larval stage, in situ reporter) PMID:25743690
- Synj: (third instar larval stage, in situ reporter) PMID:21931740
- Patsas: (embryonic stage, RNA in situ) PMID:18719403
- CG12773: (embryonic stage 16, RNA in situ) PMID:19828839; (embryonic stage 17, RNA in situ) PMID:19828839; 1 more
- GluClalpha: (embryonic stage 15, RNA in situ) PMID:24670639; (embryonic stage 14, RNA in situ) PMID:24670639; 2 more
- bark (bark beetle): (embryonic stage 16, immunohistochemistry) PMID:25982676; (embryonic stage 17, RNA in situ) PMID:25982676; 2 more
- Hr51: (wandering third instar larval stage, in situ reporter)
- l(3)neo38: (embryonic stage 14, RNA in situ) PMID:33171098
- trh: (embryonic stage 14, RNA in situ) PMID:21963537
- CG42404: (wandering third instar larval stage, in situ reporter)
- CG5196: (embryonic stage, RNA in situ) PMID:18719403
- sd: (embryonic stage 14, RNA in situ) PMID:23389965; (embryonic stage 13, RNA in situ) PMID:18987343; 9 more
- gsb: (third instar larval stage, in situ reporter) PMID:20554858
- lncRNA:CRG: (third instar larval stage, RNA in situ) PMID:23074190; (embryonic stage 17, RNA in situ) PMID:23074190; 3 more
- trx: (embryonic stage 17, RNA in situ) PMID:8541210
- Tm1: (wandering third instar larval stage, in situ reporter)
- dpr15: (wandering third instar larval stage, in situ reporter) PMID:29565247
- Col4a1: (larval stage, in situ reporter) PMID:8725239
- CG7785: (embryonic stage 17, RNA in situ) PMID:21885285; (embryonic stage 16, RNA in situ) PMID:21885285
- Fmr1: (third instar larval stage, immunohistochemistry) PMID:12460546
- homer: (embryonic stage 17, RNA in situ) PMID:11784787; (larval stage, immunohistochemistry) PMID:11784787; 1 more
- esg: (wandering third instar larval stage, in situ reporter); (third instar larval stage, in situ reporter) PMID:29609607
- blot: (third instar larval stage, in situ reporter) PMID:10433833
- CG12814: (wandering third instar larval stage, in situ reporter)
- skl: (embryonic stage 15, RNA in situ) PMID:21558369; (embryonic stage 16, RNA in situ) PMID:21558369; 1 more
- nvy: (embryonic stage 16, immunohistochemistry) PMID:16040690
- scrt: (embryonic stage 12, RNA in situ) PMID:19863267; (third instar larval stage, in situ reporter) PMID:17498969; 1 more
- pain: (embryonic stage 17, RNA in situ) PMID:20824071
- CycA: (larval stage, protein expression) PMID:2142452
- Dg: (embryonic stage 16, immunohistochemistry) PMID:18820475; (embryonic stage 15, immunohistochemistry) PMID:18820475; 2 more
- Eph: (larval stage, northern) PMID:10356296
- Syngr: (third instar larval stage, immunohistochemistry) PMID:23238721
- Iswi (Imitation SWI): (embryonic stage 13, RNA in situ) PMID:7908117; (embryonic stage 17, RNA in situ) PMID:7908117; 3 more
- mahe (maheshvara): (embryonic stage 16, RNA in situ) PMID:26400611; (embryonic stage 16, immunohistochemistry) PMID:26400611
- bin3: (wandering third instar larval stage, in situ reporter)
- z: (early third instar larval stage, northern) PMID:2853686
- Ptip (PAX transcription activation domain interacting protein): (wandering third instar larval stage, in situ reporter)
- rdgB: (third instar larval stage, in situ reporter) PMID:12324946
- lov: (embryonic stage 17, immunohistochemistry) PMID:23620738; (embryonic stage 14, immunohistochemistry) PMID:23620738; 6 more
- Eip75B: (wandering third instar larval stage, in situ reporter)
- Smn: (embryonic stage, RNA in situ) PMID:23063131
- Stim: (embryonic stage 13, RNA in situ) PMID:18950512
- for: (wandering third instar larval stage, in situ reporter)
- CG1631: (embryonic stage 16, in situ reporter) PMID:12324946; (embryonic stage 13, in situ reporter) PMID:12324946; 4 more
- corn: (wandering third instar larval stage, in situ reporter)
- lncRNA:CR43626: (wandering third instar larval stage, in situ reporter)
- Cdk5alpha (Cdk5 activator-like protein): (embryonic stage 17, RNA in situ) PMID:17368005
- tap (target of Poxn): (third instar larval stage, in situ reporter) PMID:27385016
- FoxP: (embryonic stage 15, RNA in situ) PMID:14745961; (embryonic stage 13, RNA in situ) PMID:14745961; 5 more
- Dsk: (wandering third instar larval stage, mass spec) PMID:15706625; (wandering third instar larval stage, mass spec) PMID:12171930
- sNPF: (wandering third instar larval stage, mass spec) PMID:15706625; (wandering third instar larval stage, mass spec) PMID:12171930
- Mrp4: (wandering third instar larval stage, in situ reporter)
- Orcokinin: (third instar larval stage, RNA in situ) PMID:20652954
- alphaTub84B: (larval stage, in situ reporter) PMID:24142104
- GABA-B-R2: (embryonic stage 17, RNA in situ) PMID:11168554; (embryonic stage 15, RNA in situ) PMID:11168554; 2 more
- Ndae1: (embryonic stage 16, RNA in situ) PMID:10827195; (embryonic stage 17, RNA in situ) PMID:10827195
- AstC-R1: (larval stage, RNA in situ) PMID:12167655
- sli: (first instar larval stage, in situ reporter) PMID:28306125
- Oamb: (third instar larval stage, in situ reporter) PMID:25743690
- kis: (embryonic stage 17, RNA in situ) PMID:10021337; (wandering third instar larval stage, immunohistochemistry) PMID:20716578; 2 more
- CycB: (larval stage, protein expression) PMID:2142452
- CG4676: (embryonic stage, RNA in situ) PMID:18719403; (embryonic stage, RT-PCR) PMID:18719403
- Lis-1: (embryonic stage 13, RNA in situ) PMID:10993674; (embryonic stage 15, RNA in situ) PMID:10993674; 3 more
- trol: (embryonic stage 16, immunohistochemistry) PMID:10824099; (embryonic stage 15, immunohistochemistry) PMID:10824099
- stan: (third instar larval stage, western) PMID:17321750
- lncRNA:CR45433: (wandering third instar larval stage, in situ reporter)
- Fife: (embryonic stage 15, immunohistochemistry) PMID:23197698; (embryonic stage 16, immunohistochemistry) PMID:23197698; 1 more
- tj: (embryonic stage 14, RNA in situ) PMID:14578908
- CG5065: (embryonic stage 16, RNA in situ) PMID:28369060
- nrv2: (embryonic stage 17, in situ reporter) PMID:10452950
- Rae1 (Rae1): (larval stage, western) PMID:21874015
- t: (embryonic stage, immunohistochemistry) PMID:21571070
- sprt: (wandering third instar larval stage, in situ reporter)
- lncRNA:Hsromega: (wandering third instar larval stage, in situ reporter)
- Dnz1: (embryonic stage, RNA in situ) PMID:18719403
- mir-219: (embryonic stage 17, RNA in situ) PMID:30528775; (embryonic stage 15, RNA in situ) PMID:30528775; 2 more
- Tab2: (third instar larval stage, in situ reporter) PMID:12324946
- axo: (larval stage, RNA in situ) PMID:10037607
- onecut (onecut): (embryonic stage 10, immunohistochemistry) PMID:11025207; (embryonic stage 15, immunohistochemistry) PMID:11025207; 12 more
- CadN: (wandering third instar larval stage, in situ reporter)
- tws (twins): (larval stage, western) PMID:8383623; (larval stage, northern) PMID:8383623
- Rho1: (wandering third instar larval stage, in situ reporter)
- ple: (larval stage, RT-PCR) PMID:7929381
- ago: (embryonic stage 15, immunohistochemistry) PMID:17976568
- trio: (embryonic stage 15, RNA in situ) PMID:10798395; (embryonic stage 16, RNA in situ) PMID:10798395; 6 more
- dsx-c73A: (embryonic stage 17, RNA in situ) PMID:18351665; (embryonic stage 17, immunohistochemistry) PMID:18351665; 4 more
- Cbp53E: (third instar larval stage, RNA in situ) PMID:8478695; (third instar larval stage, immunohistochemistry) PMID:8478695
- ph-p: (embryonic stage 16, immunohistochemistry) PMID:1353445
- sqz: (dorsal closure stage, RNA in situ) PMID:12679036; (embryonic stage 17(iv), RNA in situ) PMID:12679036; 18 more
- Herp: (wandering third instar larval stage, in situ reporter)
- bchs: (embryonic stage 12, immunohistochemistry) PMID:19176804; (dorsal closure stage, immunohistochemistry) PMID:19176804; 5 more
- ChAT: (third instar larval stage, in situ reporter) PMID:20702697
- lin-28: (embryonic stage 11, immunohistochemistry) PMID:30415010; (embryonic stage 14, immunohistochemistry) PMID:30415010; 5 more
- elav: (third instar larval stage, in situ reporter) PMID:18245337; (second instar larval stage, in situ reporter) PMID:18245337; 10 more
- zfh2: (larval stage, protein expression) PMID:1426635
- E2f1: (wandering third instar larval stage, in situ reporter)
- Chc: (embryonic stage 16, RNA in situ) PMID:19577664; (embryonic stage 16, immunohistochemistry) PMID:19577664
- CG30015: (wandering third instar larval stage, in situ reporter)
- Rop: (larval stage, in situ reporter) PMID:8404533
- CG4483 (uncharacterized protein): (embryonic stage, RNA in situ) PMID:18719403
- Mob2: (wandering third instar larval stage, in situ reporter)
- Mp: (embryonic stage 17, RNA in situ) PMID:19469789; (embryonic stage 16, RNA in situ) PMID:19469789; 1 more
- htt (huntingtin): (third instar larval stage, RNA in situ) PMID:19380309
- Meltrin: (wandering third instar larval stage, in situ reporter)
- CASK (CASK): (embryonic stage 17(iii), immunohistochemistry) PMID:11409895; (embryonic stage 17(iv), immunohistochemistry) PMID:11409895; 13 more
- Dsp1: (embryonic stage 13, RNA in situ) PMID:9883584
- Nrx-1: (embryonic stage 16, RNA in situ) PMID:17785181; (embryonic stage 17, immunohistochemistry) PMID:17785181; 3 more
- Rx: (embryonic stage 17, immunohistochemistry) PMID:27455861
- Pal2: (third instar larval stage, immunohistochemistry) PMID:15198673
- ClC-b (Chloride channel-b): (larval stage, in situ reporter) PMID:28579255
- wdb: (wandering third instar larval stage, in situ reporter)
- Ptx1: (embryonic stage 10, immunohistochemistry) PMID:9431811; (dorsal closure stage, immunohistochemistry) PMID:9431811; 7 more
- Mip: (wandering third instar larval stage, mass spec) PMID:12171930; (wandering third instar larval stage, mass spec) PMID:15706625
- wech: (embryonic stage 16, RNA in situ) PMID:18069688
- otk2: (embryonic stage 14, immunohistochemistry) PMID:25010066; (dorsal closure stage, immunohistochemistry) PMID:25010066; 6 more
- Psi: (embryonic stage 17, immunohistochemistry) PMID:27114556; (third instar larval stage, immunohistochemistry) PMID:27114556
- Tes: (embryonic stage 16, RNA in situ) PMID:21885285; (embryonic stage 17, RNA in situ) PMID:21885285
- Fer1HCH: (embryonic stage, in situ reporter) PMID:26192321
- loco: (first instar larval stage, in situ reporter) PMID:28306125
- PlexB: (embryonic stage 16, RNA in situ) PMID:16672342; (embryonic stage 15, RNA in situ) PMID:16672342
- Egfr: (third instar larval stage, RNA in situ) PMID:1674921
- Syt4: (embryonic stage 13, RNA in situ) PMID:19863267; (embryonic stage 17, RNA in situ) PMID:19863267; 3 more
- CCHa2-R: (larval stage, in situ reporter) PMID:26020940
- Dh31-R: (larval stage, immunohistochemistry) PMID:15781884
- PIG-T: (embryonic stage 15, in situ reporter) PMID:12324946; (embryonic stage 16, in situ reporter) PMID:12324946; 4 more
- Lamp1: (wandering third instar larval stage, in situ reporter)
- ringer: (embryonic stage, immunohistochemistry) PMID:27422099
- pasi1: (embryonic stage 16, RNA in situ) PMID:26329602; (embryonic stage 12, RNA in situ) PMID:26329602; 7 more
- Sos: (embryonic stage 15, immunohistochemistry) PMID:17114045; (embryonic stage 16, immunohistochemistry) PMID:17114045; 5 more
- Klp64D: (embryonic stage 17, RNA in situ) PMID:12381871; (embryonic stage 13, RNA in situ) PMID:12381871
- grh: (embryonic stage 17, in situ reporter) PMID:9651493
- HDAC1: (embryonic stage, RNA in situ) PMID:18454196; (larval stage, RNA in situ) PMID:18454196
- gcm: (embryonic stage 15, in situ reporter) PMID:23276603; (embryonic stage 16, in situ reporter) PMID:23276603; 2 more
- RapGAP1: (third instar larval stage, immunohistochemistry) PMID:19602393; (third instar larval stage, in situ reporter) PMID:12324946; 1 more
- krz: (embryonic stage 15, immunohistochemistry) PMID:21437272; (embryonic stage 13, RNA in situ) PMID:21437272; 12 more
- spen: (wandering third instar larval stage, in situ reporter); (embryonic stage 17, immunohistochemistry) PMID:10704397
- WASp: (embryonic stage 16, RNA in situ) PMID:17306790
- stg: (larval stage, in situ reporter) PMID:10101114; (larval stage, in situ reporter)
- arm: (third instar larval stage, in situ reporter) PMID:18245337; (second instar larval stage, in situ reporter) PMID:18245337; 1 more
- tutl: (third instar larval stage, in situ reporter) PMID:23107101; (embryonic stage 15, RT-PCR) PMID:19686588; 4 more
- zld: (embryonic stage 16, RNA in situ) PMID:18931655; (embryonic stage 11, immunohistochemistry) PMID:22537497; 2 more
- CG4968: (wandering third instar larval stage, in situ reporter)
- GILT1: (wandering third instar larval stage, in situ reporter)
- galla-1 (galla-1): (wandering third instar larval stage, in situ reporter)
- Nplp4: (wandering third instar larval stage, mass spec) PMID:15706625; (wandering third instar larval stage, mass spec) PMID:12171930
- nAChRalpha1: (wandering third instar larval stage, in situ reporter) PMID:29565247
- CG8314 (uncharacterized protein): (embryonic stage, RNA in situ) PMID:18719403
- conv: (embryonic stage 16, immunohistochemistry) PMID:18817735; (embryonic stage 17, immunohistochemistry) PMID:18817735
- ebd1: (embryonic stage 16, immunohistochemistry) PMID:21399610; (embryonic stage 16, in situ reporter) PMID:21399610; 3 more
- Lrch: (embryonic stage 16, RNA in situ) PMID:20805893; (embryonic stage 15, RNA in situ) PMID:20805893; 1 more
- Kap3 (Kinesin associated protein 3): (embryonic stage 17, RNA in situ) PMID:12381871; (embryonic stage 13, RNA in situ) PMID:12381871
- mrt (martik): (wandering third instar larval stage, in situ reporter)
- B4: (wandering third instar larval stage, in situ reporter)
- GluRIA: (embryonic stage 16, RNA in situ) PMID:11032867
- Nrt: (third instar larval stage, immunohistochemistry) PMID:2100266
- X11Lbeta: (embryonic stage 16, RNA in situ) PMID:16380111; (embryonic stage 15, RNA in situ) PMID:16380111
- Hug (Hugin): (wandering third instar larval stage, mass spec) PMID:12171930; (wandering third instar larval stage, mass spec) PMID:15706625
- stj (straightjacket): (embryonic stage 16, RNA in situ) PMID:18391075; (embryonic stage 17, RNA in situ) PMID:18391075
- Deaf1: (embryonic stage 17, immunohistochemistry) PMID:8617243; (embryonic stage 15, immunohistochemistry) PMID:8617243; 1 more
- D1: (embryonic stage 16, RNA in situ) PMID:18795949; (embryonic stage 11, RNA in situ) PMID:18795949; 6 more
- CG14502: (wandering third instar larval stage, in situ reporter)
- Mes2: (larval stage, immunohistochemistry) PMID:17029287
- Nlg2: (embryonic stage 16, RNA in situ) PMID:21228178; (embryonic stage 16, immunohistochemistry) PMID:21228178; 1 more
- TyrR: (third instar larval stage, in situ reporter) PMID:25743690
- fl(2)d: (embryonic stage 15, RNA in situ) PMID:27919077
- gprs: (embryonic stage 16, RNA in situ) PMID:28369060
- RFeSP: (third instar larval stage, RNA in situ) PMID:20652954
- apolpp: (second instar larval stage, immunohistochemistry) PMID:20685986
- Nf1: (second instar larval stage, immunohistochemistry) PMID:17114577; (third instar larval stage, immunohistochemistry) PMID:17114577; 1 more
- 14-3-3zeta: (larval stage, RNA in situ) PMID:9159395
- PIP5K59B: (embryonic stage 14, RNA in situ) PMID:23000359
- Smyd4-4: (embryonic stage 16, RNA in situ) PMID:26230726
- pdm3: (third instar larval stage, immunohistochemistry) PMID:22190420
- Sdc: (embryonic stage, RNA in situ) PMID:16254604
- Smyd4-1 (SET and MYND domain containing, class 4, member 1): (embryonic stage 16, RNA in situ) PMID:26230726
- Rab2: (third instar larval stage, in situ reporter) PMID:29940804
- pros: (embryonic stage 13, in situ reporter) PMID:10777805; (embryonic stage 14, in situ reporter) PMID:10777805; 2 more
- NLaz: (embryonic stage 16, RNA in situ) PMID:10949044; (embryonic stage 15, RNA in situ) PMID:10949044; 4 more
- Thor: (wandering third instar larval stage, in situ reporter)
- Dso1: (wandering third instar larval stage, mass spec) PMID:15706625; (wandering third instar larval stage, mass spec) PMID:12171930
- spdo: (embryonic stage, RNA in situ) PMID:12919675
- Ten-m: (embryonic stage 15, immunohistochemistry) PMID:21857973
- unc-4: (third instar larval stage, in situ reporter) PMID:32216875
- SIDL: (embryonic stage 15, RNA in situ) PMID:20550966
- CaMKII: (embryonic stage 14, RNA in situ) PMID:10403830; (embryonic stage 15, RNA in situ) PMID:10403830; 5 more
- x16: (embryonic stage 15, immunohistochemistry) PMID:17828581; (embryonic stage 16, immunohistochemistry) PMID:17828581; 1 more
- heca: (larval stage, western) PMID:11463742
- drl: (third instar larval stage, in situ reporter) PMID:11335107
- CG17075: (embryonic stage, RNA in situ) PMID:18719403
- Lk6: (wandering third instar larval stage, in situ reporter)
- Ddc: (third instar larval stage, immunohistochemistry) PMID:3119425
- Sirt1: (wandering third instar larval stage, in situ reporter); (embryonic stage, RNA in situ) PMID:12524341
- Myb: (embryonic stage 16, RNA in situ) PMID:8943042
- ana (anachronism): (larval stage, transcript expression) PMID:7916657; (larval stage, protein expression) PMID:7916657
- lin-52: (embryonic stage 16, RNA in situ) PMID:22178095
- Dfd: (larval stage, RNA in situ) PMID:2450726
- Crz: (wandering third instar larval stage, mass spec) PMID:15706625; (wandering third instar larval stage, mass spec) PMID:12171930; 1 more
- Fak: (embryonic stage 16, immunohistochemistry) PMID:10585440; (embryonic stage 17, immunohistochemistry) PMID:10585440
- exd: (embryonic stage 15, immunohistochemistry) PMID:12724421
- rdog: (wandering third instar larval stage, in situ reporter)
- Ulp1: (embryonic stage 15, RNA in situ) PMID:18755298
- Nnf1a: (wandering third instar larval stage, in situ reporter)
- ko: (embryonic stage 14, RNA in situ) PMID:9311990; (embryonic stage 15, RNA in situ) PMID:9311990; 2 more
